# embryonic midgut constriction 2

Organism: Drosophila melanogaster
Source: FlyBase phenotype annotations (phenotypic class, or the anatomical structure affected)

First of the midgut constrictions to form. At stage 15 this constriction forms in the middle position of the midgut close to the anterior bend of the hindgut.

Genes whose perturbation gives this phenotype (23):
- abd-A (abdominal A): abd-A<D24> PMID:7607071
- arm (armadillo): arm<3> PMID:12712206; arm<2> PMID:11988739; arm<2> PMID:8631263
- arr (arrow): arr<4> PMID:8653793; arr<L1> PMID:8653793; arr<16-1> PMID:8653793; 1 more
- byn (brachyenteron): byn<5> PMID:10457009
- dpp (decapentaplegic): dpp<s25> PMID:8404526; dpp<s4> PMID:8404526; dpp<s6> PMID:8365566; 3 more
- dsh (dishevelled): dsh<3> PMID:8631263; dsh<3> (embryonic stage) PMID:8288125
- Egfr (Epidermal growth factor receptor): Egfr<f1> PMID:9649506
- emc (extra macrochaetae): emc<ip15> PMID:7956831
- La (La autoantigen-like): La<PJ17> PMID:10666446
- Med (Medea): Med<4> PMID:9502724; Med<2> PMID:9502724
- mor (moira): mor<unspecified> PMID:9256357
- pygo (pygopus): pygo<S28> (germline clone) PMID:11988739; pygo<S123> (germline clone) PMID:11988739
- sax (saxophone): sax<P> PMID:8044837; sax<+t8.9> PMID:8044837
- Sec61alpha (Sec61 alpha subunit): Sec61α<1> PMID:20112345
- sfl (sulfateless): sfl<unspecified> PMID:10421372
- sgl (sugarless): sgl<08310> (germline clone) PMID:9342049
- stumps (stumps): stumps<09904b> PMID:10224263
- tin (tinman): tin<EC40> PMID:7915669
- tkv (thickveins): tkv<8> PMID:7720555
- trx (trithorax): trx<B11> PMID:7900984
- tsh (teashirt): tsh<8> PMID:7607071
- vn (vein): vn<10567> PMID:9649506; vn<γ4> PMID:9649506
- wg (wingless): wg<l-12> PMID:9630748; wg<l-17> PMID:1973634; wg<l-8> PMID:12712206; 2 more

Identifier: FBbt:00000459
Synonyms: middle constriction
Parent terms: is a embryonic midgut constriction
